microRNA set: B cell lineage commitment
Species: Homo sapiens
Database: miEAA, miRPathDB GO Biological process mature

microRNAs (8):
hsa-miR-16-5p hsa-miR-15a-5p hsa-miR-34a-5p hsa-miR-125b-5p hsa-miR-17-5p hsa-miR-18a-5p hsa-miR-92a-2-5p hsa-miR-125a-5p
